Organism: Drosophila melanogaster
Source: FlyEnrichr library GO Biological Process GeneRIF
Set type: genes linked to the term through PubMed papers that mention both

Genes (12):
- 192347
- Abl (Abl tyrosine kinase)
- ATP6AP2 (ATPase H+ transporting accessory protein 2)
- C1GalTA (Core 1 Galactosyltransferase A)
- Cog7 (Component of oligomeric golgi complex 7)
- Dro (Drosocin)
- mmy (mummy)
- N (Notch)
- Rab1 (Rab1)
- robo1 (roundabout 1)
- sau (sauron)
- sli (slit)

Set: glycosylation (GO:0070085)
